# SP100 (SP100 nuclear body protein)

Organism: Homo sapiens
Source: ChEA3 tissue library, urinary
Content: genes co-expressed with the factor in samples of this tissue

Co-expressed genes (300):
DDX60L, XAF1, CASP10, ALPK1, APOL6, TRANK1, ARHGAP15, PHF11, DTX3L, CIITA, SLFN12L, TFPI, PARP9, PARP14, KYNU, CFLAR, SP140L, ADGB, SAMD9L, AAK1, POU5F2, RNASEL, TRIM38, TIGD1, PATL2,
GCSAML, DOCK5, ADAM28, DDX60, FRYL, GBP4, CYB5R4, AKR1B15, POC1B, SPATA6L, ZNF280D, FGD2, B4GALNT2, ERVW-1, TEP1, GSAP, TRIM4, RP11-453N18.1, HLA-DQA1, FRK, GIT2, TET2, MLKL, IGFL4, OAS2,
CCDC83, MCTP2, SDCCAG8, RP11-484L7.2, LPP, NLRC5, ADAM32, SPTLC3, SLFN5, EFCAB3, ANKRD20A19P, EFCAB5, C4BPB, FAM228B, LCN15, NXNL2, SP110, TCAF2, ZBP1, SZT2, PARP8, REL, RABGAP1L, ALG11, USP15,
CCDC30, DDHD1, RNF213, SHC4, ZNF480, PGBD2, EIF2AK2, NEGR1, PRDM7, CFAP69, TRIM22, ZNFX1, CASP4, LY75, SPATA31G1, FAM47E, IL15, DYNAP, SIDT1, RP11-47I22.4, TPH2, CCDC125, FNDC3B, ZNF471, TECRL,
AL023806.1, UNC80, INTU, MR1, SIRPB1, ZNF493, TEX9, ZDHHC15, BAZ2B, KLHL6, MCFD2, PEAK1, FBXO15, RP11-455G16.1, MKNK1, RP11-15J10.8, VPS13C, ADGRE2, LHFPL5, VPS13B, ARAP2, GSTO2, CARD6, IL1RAP, MTRFR,
KIAA1328, TMC2, NPAP1, ELK4, AC073333.1, RP11-274B21.1, ATP9B, CCDC144A, NOPCHAP1, RP1-76C18.1, CCDC169, AMN1, RSPRY1, PTPN7, NAPG, GADL1, FER, CHRM5, CARINH, UTS2B, FGF13, ZC3H11D, SLC22A25, ETV6, ZNF670-ZNF695,
RP11-9J18.1, PATE4, RP11-749H20.3, APOL4, ABCA9, MBD5, TRAPPC3L, INO80C, KCTD18, LILRB4, ZNF37A, AC008072.1, MX2, ZNF611, AP002962.1, LCLAT1, GAB3, SRD5A1, TESPA1, ASH1L, CCDC90B, EFHC1, FCRL3, CYP3A5, CD84,
STAT2, DUSP18, KLF8, SCART1, CCDC122, FNTA, MYORG, SHISA9, TPM3P9, OLA1P3, KDM4C, EFCAB6, FAM241A, ITK, VNN3P, SSH1, WFDC1, STK3, ZNF562, CRACR2A, CTSS, KLRD1, ANKRD36BP2, EPPIN, MRTFB,
CAPS2, PFN1P2, TTC34, LNPEP, TPK1, FSIP2, CLEC2D, TPRXL, KCNV1, CYP46A1, NAV3, ITSN2, DELEC1, RDH16, RP11-188C12.2, MYLK3, RUFY2, RP11-454F8.2, SPG11, KMT2C, NFX1, RP11-124L9.2, CTD-2554C21.2, KRABD5, GALR1,
TRIM66, PARP12, RP11-176H8.1, IKZF3, SLFN12, EOGT, IRF2, STK31, AC009060.1, ASTN2, POTEC, TRIM69, IQCF3, AC000367.1, ARHGAP26, SYNRG, NEDD4, ODF2L, SUMF1, ZBTB38, ADAMTSL3, ZNF429, RPAP2, HTRA4, DGKA,
RP11-536C10.3, GNPTAB, STK33, SERPINA10, USF3, CLN5, ACTR3C, MLANA, TSHZ2, PLXNC1, POU2AF1, FCRL1, RP11-705C15.2, VCPIP1, HLA-L, WHAMMP2, RASSF6, VMP1, RAB11FIP1P1, HACD4, BMPR2, INO80D, ACSF3, SFT2D2, SPDYE10,
VPS13D, ZNF470, NOD1, AC024560.3, CCDC91, ACOT11, ZFYVE26, KIAA0825, QTMAN, EFCAB13, WHAMMP3, AVL9, FCRL5, BLTP1, C12orf76, APOBEC3G, SYNE3, RBMS2, CHMP1B2P, ZSCAN30, ZCCHC2, UEVLD, NAV1, PARP4, MTCO3P11
